# osteoporosis

Organism: Mus musculus
Source: Mouse Genome Informatics, Mammalian Phenotype annotations of single-gene genotypes

reduction in bone mass or atrophy of skeletal tissue; may lead to skeletal fragility

Genes whose perturbation gives this phenotype (50):
- Akr1a1 (aldo-keto reductase family 1, member A1): Akr1a1<Gt(OST222400)Lex>/Akr1a1<Gt(OST222400)Lex> PMID:20410296
- Arhgap1 (Rho GTPase activating protein 1): Arhgap1<tm1Yizh>/Arhgap1<tm1Yizh> PMID:17227869
- Arl6ip5 (ADP-ribosylation factor-like 6 interacting protein 5): Arl6ip5<tm1.2Jwzh>/Arl6ip5<tm1.2Jwzh> PMID:22461904
- Atp6v1h (ATPase, H+ transporting, lysosomal V1 subunit H): Atp6v1h<em1Xhd>/Atp6v1h<+> PMID:27924156
- Atr (ataxia telangiectasia and Rad3 related): Atr<tm1Ofc>/Atr<tm1Ofc> PMID:19620979
- Bgn (biglycan): Bgn<tm1Mfy>/Y PMID:9731537
- Bmal1 (basic helix-loop-helix ARNT like 1): Bmal1<tm1Bra>/Bmal1<tm1Bra> PMID:16847346
- Ciita (class II transactivator): Ciita<tm1Wrth>/Ciita<tm1Wrth> PMID:24038328
- Cnot3 (CCR4-NOT transcription complex, subunit 3): Cnot3<tm1.1Tya>/Cnot3<+> PMID:24550297
- Col1a1 (collagen, type I, alpha 1): Col1a1<em1Nju>/Col1a1<+> PMID:31369917
- Crtap (cartilage associated protein): Crtap<tm1Brle>/Crtap<tm1Brle> PMID:17055431
- Csf1 (colony stimulating factor 1 (macrophage)): Csf1<op>/Csf1<op> PMID:16823860
- Cthrc1 (collagen triple helix repeat containing 1): Cthrc1<tm1.2Suna>/Cthrc1<tm1.2Suna> PMID:23908115
- Efemp1 (epidermal growth factor-containing fibulin-like extracellular matrix protein 1): Efemp1<tm2Lmar>/Efemp1<tm2Lmar> PMID:17872905
- Eif2ak3 (eukaryotic translation initiation factor 2 alpha kinase 3): Eif2ak3<tm1Drc>/Eif2ak3<tm1Drc> PMID:11997520
- Enpp1 (ectonucleotide pyrophosphatase/phosphodiesterase 1): Enpp1<ttw>/Enpp1<ttw> PMID:7344126
- Ercc2 (excision repair cross-complementing rodent repair deficiency, complementation group 2): Ercc2<tm2(ERCC2)Jhjh>/Ercc2<tm2(ERCC2)Jhjh> PMID:11950998
- Fhl2 (four and a half LIM domains 2): Fhl2<tm2Wlm>/Fhl2<tm2Wlm> PMID:16079911
- Gas5 (growth arrest specific 5): Gas5<em1Gpt>/Gas5<+> PMID:33006314
- Gnptab (N-acetylglucosamine-1-phosphate transferase, alpha and beta subunits): Gnptab<tm1Kkol>/Gnptab<tm1Kkol> PMID:24127423
- Hells (helicase, lymphoid specific): Hells<tm1Rarc>/Hells<tm1Rarc> PMID:15105378
- Hfe (homeostatic iron regulator): Hfe<tm1Gfn>/Hfe<tm1Gfn> PMID:20976594
- Iapp (islet amyloid polypeptide): Iapp<tm1Sgm>/Iapp<tm1Sgm> PMID:14970190
- Id1 (inhibitor of DNA binding 1, HLH protein): Id1<tm1Zhu>/Id1<tm1Zhu> PMID:19956687
- Ifngr1 (interferon gamma receptor 1): Ifngr1<tm1Agt>/Ifngr1<tm1Agt> PMID:21308779
- Il6st (interleukin 6 signal transducer): Il6st<tm1Thir>/Il6st<tm1Thir> PMID:12370259
- Inpp4b (inositol polyphosphate-4-phosphatase, type II): Inpp4b<tm1.1Jva>/Inpp4b<tm1.1Jva> PMID:21982707
- Itgb2 (integrin beta 2): Itgb2<tm2Bay>/Itgb2<tm2Bay> PMID:16172402
- Itln1 (intelectin 1 (galactofuranose binding)): Itln1<em1Cya>/Itln1<em1Cya> PMID:29619269
- Kl (klotho): Kl<kl>/Kl<kl> PMID:9363890
- Lmna (lamin A): Lmna<tm2Stw>/Lmna<tm2Stw> PMID:12748643
- Lrp5 (low density lipoprotein receptor-related protein 5): Lrp5<tm1Grw>/Lrp5<tm1Grw> PMID:24225945
- Lrp6 (low density lipoprotein receptor-related protein 6): Lrp6<rs>/Lrp6<rs> PMID:15469977
- Ly6a (lymphocyte antigen 6 family member A): Ly6a<tm1Pmf>/Ly6a<tm1Pmf> PMID:12732718
- Mchr1 (melanin-concentrating hormone receptor 1): Mchr1<tm1Ohl>/Mchr1<tm1Ohl> PMID:15147966
- Mmp14 (matrix metallopeptidase 14 (membrane-inserted)): Mmp14<tm1Hbh>/Mmp14<tm1Hbh> PMID:10520996
- Ncoa1 (nuclear receptor coactivator 1): Ncoa1<tm1.1Hkaw>/Ncoa1<tm1.1Hkaw> PMID:15312245
- Pls3 (plastin 3 (T-isoform)): Pls3<tm1d(EUCOMM)Wtsi>/Pls3<tm1d(EUCOMM)Wtsi> PMID:30204862; Pls3<tm1d(EUCOMM)Wtsi>/Y PMID:30204862
- Polg (polymerase (DNA directed), gamma): Polg<tm1.1Lrsn>/Polg<tm1.1Lrsn> PMID:15164064; Polg<tm1Prol>/Polg<tm1Prol> PMID:16020738
- Ppib (peptidylprolyl isomerase B): Ppib<tm1.1Rjb>/Ppib<tm1.1Rjb> PMID:19997487; Ppib<Gt(RST139)Byg>/Ppib<Gt(RST139)Byg> PMID:24968150
- Pthlh (parathyroid hormone-like peptide): Pthlh<tm2Ack>/Pthlh<tm2Ack> PMID:19091948
- Rassf2 (Ras association (RalGDS/AF-6) domain family member 2): Rassf2<tm1Dlim>/Rassf2<tm1Dlim> PMID:22227519
- Slc26a2 (solute carrier family 26 (sulfate transporter), member 2): Slc26a2<tm1Aros>/Slc26a2<tm1Aros> PMID:15703192
- Slc39a14 (solute carrier family 39 (zinc transporter), member 14): Slc39a14<tm1Thir>/Slc39a14<tm1Thir> PMID:21445361
- Terc (telomerase RNA component): Terc<tm1Rdp>/Terc<tm1Rdp> PMID:24626990
- Thrb (thyroid hormone receptor beta): Thrb<tm1Olc>/Thrb<tm1Olc> PMID:17327419
- Tnfrsf11b (tumor necrosis factor receptor superfamily, member 11b (osteoprotegerin)): Tnfrsf11b<tm1Khs>/Tnfrsf11b<tm1Khs> PMID:9647741; Tnfrsf11b<tm1Khs>/Tnfrsf11b<tm1Khs> PMID:16467704; Tnfrsf11b<tm1Wss>/Tnfrsf11b<tm1Wss> PMID:9573043
- Tob2 (transducer of ERBB2, 2): Tob2<tm1Tya>/Tob2<tm1Tya> PMID:18358842
- Zap70 (zeta-chain (TCR) associated protein kinase): Zap70<m1Saka>/Zap70<m1Saka> PMID:14647385
- Zdhhc13 (zinc finger, DHHC domain containing 13): Zdhhc13<skc4>/Zdhhc13<skc4> PMID:20548961

Identifier: MP:0000066
Parent terms: is a decreased bone mass
